Organism: Homo sapiens
Source: Probes & Drugs

Targets (4):
- MC3R (melanocortin 3 receptor): cellular pActivity 6.84
- MC5R (melanocortin 5 receptor): cellular pActivity 6.44
- MC4R (melanocortin 4 receptor): cellular pActivity 7.27
- MC1R (melanocortin 1 receptor): cellular pActivity 8.04

Compound: γ-2-MSH (41-58), amide
